Gene list: MP_ABNORMAL_SEROTONIN_LEVEL
Species: Mus musculus
Database: MSigDB 2026.2.Mm, Mammalian Phenotype Ontology
Description: anomaly in the amount of biochemical messenger and regulator, found in the CNS, gastrointestinal tract, and produced by platelets that mediates neurotransmission, gastrointestinal motility, hemostasis, and cardiovascular integrity
Exact source: MP:0005322

Members (74):
- Nos3 (nitric oxide synthase 3, endothelial cell)
- Lrtm2 (leucine-rich repeats and transmembrane domains 2)
- Spr (sepiapterin reductase)
- Esr2 (estrogen receptor 2 (beta))
- Nr4a2 (nuclear receptor subfamily 4, group A, member 2)
- Rab27b (RAB27B, member RAS oncogene family)
- Lrp5 (low density lipoprotein receptor-related protein 5)
- S100a10 (S100 calcium binding protein A10 (calpactin))
- Rab27a (RAB27A, member RAS oncogene family)
- Ube3a (ubiquitin protein ligase E3A)
- Taar1 (trace amine-associated receptor 1)
- Apba2 (amyloid beta precursor protein binding family A member 2)
- Mchr1 (melanin-concentrating hormone receptor 1)
- Pts (6-pyruvoyl-tetrahydropterin synthase)
- Tdo2 (tryptophan 2,3-dioxygenase)
- Ddc (dopa decarboxylase)
- Mpst (mercaptopyruvate sulfurtransferase)
- Bloc1s5 (biogenesis of lysosomal organelles complex-1, subunit 5, muted)
- Crtc1 (CREB regulated transcription coactivator 1)
- Th (tyrosine hydroxylase)
- En2 (engrailed 2)
- Nos1 (nitric oxide synthase 1, neuronal)
- Rnf180 (ring finger protein 180)
- Nenf (neuron derived neurotrophic factor)
- Cdk5r1 (cyclin dependent kinase 5, regulatory subunit 1)
- Htr1a (5-hydroxytryptamine (serotonin) receptor 1A)
- Arhgef10 (Rho guanine nucleotide exchange factor 10)
- Adgrl3 (adhesion G protein-coupled receptor L3)
- Mecp2 (methyl CpG binding protein 2)
- Mitf (melanogenesis associated transcription factor)
- Slc6a8 (solute carrier family 6 (neurotransmitter transporter, creatine), member 8)
- Pah (phenylalanine hydroxylase)
- Hps5 (HPS5, biogenesis of lysosomal organelles complex 2 subunit 2)
- Dtnbp1 (dystrobrevin binding protein 1)
- Disc1 (disrupted in schizophrenia 1)
- Prss57 (serine protease 57)
- Gtf2ird1 (general transcription factor II I repeat domain-containing 1)
- Tph2 (tryptophan hydroxylase 2)
- Slc6a3 (solute carrier family 6 (neurotransmitter transporter, dopamine), member 3)
- Hps4 (HPS4, biogenesis of lysosomal organelles complex 3 subunit 2)
- Rabggta (Rab geranylgeranyl transferase, a subunit)
- Slc7a11 (solute carrier family 7 (cationic amino acid transporter, y+ system), member 11)
- Stx1a (syntaxin 1A (brain))
- Slc25a12 (solute carrier family 25 (mitochondrial carrier, Aralar), member 12)
- Tph1 (tryptophan hydroxylase 1)
- En1 (engrailed 1)
- Maoa (monoamine oxidase A)
- Gch1 (GTP cyclohydrolase 1)
- Hps3 (HPS3, biogenesis of lysosomal organelles complex 2 subunit 1)
- Slc17a3 (solute carrier family 17 (sodium phosphate), member 3)
- Slc6a4 (solute carrier family 6 (neurotransmitter transporter, serotonin), member 4)
- Foxp2 (forkhead box P2)
- Bdnf (brain derived neurotrophic factor)
- Bloc1s6 (biogenesis of lysosomal organelles complex-1, subunit 6, pallidin)
- Gria1 (glutamate receptor, ionotropic, AMPA1 (alpha 1))
- Maged1 (MAGE family member D1)
- Slc35d3 (solute carrier family 35, member D3)
- Gpr88 (G-protein coupled receptor 88)
- Celf6 (CUGBP, Elav-like family member 6)
- Slitrk2 (SLIT and NTRK-like family, member 2)
- Slc18a2 (solute carrier family 18 (vesicular monoamine), member 2)
- Tnf (tumor necrosis factor)
- Snap25 (synaptosomal-associated protein 25)
- Cmya5 (cardiomyopathy associated 5)
- Dnajc12 (DnaJ heat shock protein family (Hsp40) member C12)
- Ap3d1 (adaptor-related protein complex 3, delta 1 subunit)
- Fyn (Fyn proto-oncogene, Src family tyrosine kinase)
- Bloc1s4 (biogenesis of lysosomal organelles complex-1, subunit 4, cappuccino)
- Gstm1 (glutathione S-transferase, mu 1)
- Ap3b1 (adaptor-related protein complex 3, beta 1 subunit)
- Lyst (lysosomal trafficking regulator)
- Tnc (tenascin C)
- Hps1 (HPS1, biogenesis of lysosomal organelles complex 3 subunit 1)
- Lpar1 (lysophosphatidic acid receptor 1)
